Disease: Primary ciliary dyskinesia
Species: Homo sapiens
Database: Orphanet rare diseases and associated genes
Description: A rare, genetically heterogeneous, primarily respiratory disorder characterized by chronic upper and lower respiratory tract disease. Approximately half of the patients have an organ laterality defect (situs inversus totalis or situs ambiguus/heterotaxy).
Identifier: ORPHA:244
Parent terms: is a Rare genetic respiratory disease; is a Male infertility due to sperm motility disorder; is a Retinal ciliopathy due to mutation in the RPGR gene; is a Rare pulmonary disease

Associated genes (53):
- DNAAF1 (dynein axonemal assembly factor 1): disease-causing germline mutation(s), PMID:20301301
- DNAAF2 (dynein axonemal assembly factor 2): disease-causing germline mutation(s), PMID:20301301
- DNAJB13 (DnaJ heat shock protein family (Hsp40) member B13): disease-causing germline mutation(s) (loss of function), PMID:27486783
- DNAAF11 (dynein axonemal assembly factor 11): disease-causing germline mutation(s) (loss of function), PMID:23122589 PMID:20301301
- CFAP298 (cilia and flagella associated protein 298): disease-causing germline mutation(s), PMID:24094744
- SPEF2 (sperm flagellar and cilia associated 2): disease-causing germline mutation(s), PMID:31545650
- NEK10 (NIMA related kinase 10): disease-causing germline mutation(s), PMID:31959991
- RSPH9 (radial spoke head component 9): disease-causing germline mutation(s), PMID:20301301
- CCDC40 (coiled-coil domain 40 molecular ruler complex subunit): disease-causing germline mutation(s), PMID:20301301
- ODAD2 (outer dynein arm docking complex subunit 2): disease-causing germline mutation(s) (loss of function), PMID:23849778
- DRC2 (dynein regulatory complex subunit 2): disease-causing germline mutation(s), PMID:24094744
- DRC4 (dynein regulatory complex subunit 4): disease-causing germline mutation(s) (loss of function), PMID:26387594
- ODAD3 (outer dynein arm docking complex subunit 3): disease-causing germline mutation(s) (loss of function), PMID:25192045
- CCNO (cyclin O): disease-causing germline mutation(s) (loss of function), PMID:24747639 PMID:24824133
- DNAAF4 (dynein axonemal assembly factor 4): disease-causing germline mutation(s) (loss of function), PMID:23872636
- DNAH9 (dynein axonemal heavy chain 9): disease-causing germline mutation(s) (loss of function), PMID:30471717 PMID:30471718
- DNAH11 (dynein axonemal heavy chain 11): disease-causing germline mutation(s), PMID:20301301
- ODAD1 (outer dynein arm docking complex subunit 1): disease-causing germline mutation(s) (loss of function), PMID:23261303 PMID:23261302
- CFAP221 (cilia and flagella associated protein 221): disease-causing germline mutation(s), PMID:31636325
- SPAG1 (sperm associated antigen 1): disease-causing germline mutation(s), PMID:24055112
- DNAL1 (dynein axonemal light chain 1): disease-causing germline mutation(s), PMID:20301301
- RSPH3 (radial spoke head 3): disease-causing germline mutation(s), PMID:26073779
- CFAP74 (cilia and flagella associated protein 74): disease-causing germline mutation(s), PMID:36047773
- DRC1 (dynein regulatory complex subunit 1): disease-causing germline mutation(s) (loss of function), PMID:23354437
- FOXJ1 (forkhead box J1): disease-causing germline mutation(s) (loss of function), PMID:31630787
- NME8 (NME/NM23 family member 8): disease-causing germline mutation(s), PMID:20301301
- ODAD4 (outer dynein arm docking complex subunit 4): disease-causing germline mutation(s) (loss of function), PMID:27486780
- NME5 (NME/NM23 family member 5): disease-causing germline mutation(s), PMID:32185794 PMID:32950024
- DNAH5 (dynein axonemal heavy chain 5): disease-causing germline mutation(s), PMID:20301301
- ZMYND10 (zinc finger MYND-type containing 10): disease-causing germline mutation(s) (loss of function), PMID:23891471 PMID:23891469
- RSPH4A (radial spoke head component 4A): disease-causing germline mutation(s), PMID:20301301
- RSPH1 (radial spoke head component 1): disease-causing germline mutation(s) (loss of function), PMID:23993197
- GAS2L2 (growth arrest specific 2 like 2): disease-causing germline mutation(s), PMID:30649222
- DNAH1 (dynein axonemal heavy chain 1): disease-causing germline mutation(s), PMID:25927852
- HYDIN (HYDIN axonemal central pair apparatus protein): disease-causing germline mutation(s) (loss of function), PMID:23022101 PMID:20301301
- DNAI2 (dynein axonemal intermediate chain 2): disease-causing germline mutation(s), PMID:20301301
- RPGR (retinitis pigmentosa GTPase regulator): disease-causing germline mutation(s)
- MCIDAS (multiciliate differentiation and DNA synthesis associated cell cycle protein): disease-causing germline mutation(s) (loss of function), PMID:25048963
- STK36 (serine/threonine kinase 36): disease-causing germline mutation(s) (loss of function), PMID:28543983
- DNAAF6 (dynein axonemal assembly factor 6): disease-causing germline mutation(s) (loss of function), PMID:28041644
- DNAH7 (dynein axonemal heavy chain 7): disease-causing germline mutation(s), PMID:34476482
- TTC12 (tetratricopeptide repeat domain 12): disease-causing germline mutation(s) (loss of function), PMID:31820119
- DNAI1 (dynein axonemal intermediate chain 1): disease-causing germline mutation(s), PMID:20301301
- OFD1 (OFD1 centriole and centriolar satellite protein): disease-causing germline mutation(s)
- BRWD1 (bromodomain and WD repeat domain containing 1): disease-causing germline mutation(s), PMID:33389130
- CFAP300 (cilia and flagella associated protein 300): disease-causing germline mutation(s) (loss of function), PMID:29727692 PMID:29727693
- CCDC39 (coiled-coil domain 39 molecular ruler complex subunit): disease-causing germline mutation(s), PMID:20301301
- CLXN (calaxin): disease-causing germline mutation(s), PMID:36727596
- DNAAF19 (dynein axonemal assembly factor 19): disease-causing germline mutation(s), PMID:22581229 PMID:20301301
- DNAAF5 (dynein axonemal assembly factor 5): disease-causing germline mutation(s), PMID:23040496 PMID:20301301
- DAW1 (dynein assembly factor with WD repeats 1): disease-causing germline mutation(s), PMID:36074124
- LRRC56 (leucine rich repeat containing 56): disease-causing germline mutation(s), PMID:30388400
- DNAAF3 (dynein axonemal assembly factor 3): disease-causing germline mutation(s), PMID:22387996 PMID:20301301
